Organism: Rattus norvegicus
Source: PathWhiz, Enrichment Map gene sets
Note: members projected from human orthologs

Genes (12):
- Slc1a5 (solute carrier family 1 member 5)
- Arg1 (arginase 1)
- Asl (argininosuccinate lyase)
- Ass1 (argininosuccinate synthase 1)
- Slc25a15 (solute carrier family 25 member 15)
- Glud1 (glutamate dehydrogenase 1)
- Cps1 (carbamoyl-phosphate synthase 1)
- Gls2 (glutaminase 2)
- Slc1a4 (solute carrier family 1 member 4)
- Gpt (glutamic--pyruvic transaminase)
- Otc (ornithine transcarbamylase)
- Got2 (glutamic-oxaloacetic transaminase 2)

Pathway: Citrullinemia Type I
Identifier: PW000185
